Organism: Danio rerio
Source: Gene Ontology annotations
Aspect: biological process
Evidence codes: IDA direct assay; IMP mutant phenotype

Genes annotated directly (3):
- gal (galanin and GMAP prepropeptide): acts upstream of or within, IMP PMID:35219430
- slc26a4 (solute carrier family 26 member 4): acts upstream of or within, IDA PMID:19641131
- slc26a6.1 (solute carrier family 26 member 6, tandem duplicate 1): acts upstream of or within, IDA PMID:19641131

Further genes annotated to more specific terms (5):
cahz, slc9a2, slc31a1, ca2, trpv6

GO term: response to salt stress
Any process that results in a change in state or activity of a cell or an organism (in terms of movement, secretion, enzyme production, gene expression, etc.) as a result of a stimulus indicating an increase or decrease in the concentration of salt (particularly but not exclusively sodium and chloride ions) in the environment.
Identifier: GO:0009651
Synonyms: response to ionic osmotic stress; salinity response
Parent terms: is a response to osmotic stress
Child terms with annotated genes: hypotonic salinity response (5)
